GO term: galactose catabolic process
Species: Mus musculus
Database: Gene Ontology annotations
Description: The chemical reactions and pathways resulting in the breakdown of galactose, the aldohexose galacto-hexose.
Identifier: GO:0019388
Synonyms: galactose breakdown; galactose catabolism; galactose degradation
Parent terms: is a galactose metabolic process; is a hexose catabolic process
Child terms with annotated genes: beta-D-galactose catabolic process via UDP-galactose, Leloir pathway (6); glycolytic process from galactose (3)
Aspect: biological process
Evidence codes: IBA biological aspect of ancestor; IEA electronic annotation; ISO sequence orthology

Genes annotated directly (2):
- Gale (galactose-4-epimerase, UDP): involved in, IEA; ISO
- Glb1 (galactosidase, beta 1): involved in, IBA; ISO; IEA

Genes annotated directly: involved in, IBA (4):
Glb1l, Glb1l2, Glb1l3, Gm1110

Further genes annotated to more specific terms (5):
Galk1, Galm, Galt, Mgat1, Pgm1
